mitotic telomere maintenance via semi-conservative replication
Sus scrofa, Gene Ontology annotations

Any telomere maintenance via semi-conservative replication that is involved in mitotic cell cycle.

Identifier: GO:1902990
Parent terms: is a telomere maintenance via semi-conservative replication; is a mitotic cell cycle process
Aspect: biological process
Evidence codes: IEA electronic annotation

Genes annotated directly (2):
- RTEL1 (regulator of telomere elongation helicase 1): involved in, IEA
- DNA2 (DNA replication helicase/nuclease 2): involved in, IEA
